Relations of Homo sapiens NEPRO in curated interaction databases, through Pathway Commons

NEPRO interacts with ANOS1 (BioGRID) [PMID 33961781]; APP (IntAct/BioGRID) [PMID 28514442]; ATP1A1 (BioGRID) [PMID 26472760]; ATP2A2 (BioGRID) [PMID 26472760]; C18orf21 (IntAct/BioGRID) [PMID 28514442, 33961781]; C3orf49 (BioGRID) [PMID 33961781]; CAMKK1 (IntAct/BioGRID) [PMID 26496610]; CAPRIN1 (BioGRID) [PMID 35271311]; CBX6 (BioGRID) [PMID 33961781]; CCDC140 (BioGRID) [PMID 33961781]; DCAF4 (BioGRID) [PMID 37689310]; DDRGK1 (BioGRID) [PMID 32807901]; DDX23 (BioGRID) [PMID 34079125]; DOT1L (BioGRID) [PMID 35850772]; EMD (BioGRID) [PMID 26472760]; ESR1 (IntAct/BioGRID) [PMID 31527615]; ESR2 (BioGRID) [PMID 29509190]; FGFBP1 (BioGRID) [PMID 33961781]; FOXA1 (BioGRID) [PMID 27926873]; G3BP2 (IntAct/BioGRID) [PMID 19615732]; GPATCH4 (IntAct/BioGRID) [PMID 28514442, 33961781]; GPRASP2 (BioGRID) [PMID 24778252]; H1-2 (BioGRID) [PMID 26472760]; HMGN5 (BioGRID) [PMID 35271311]; HNRNPU (IntAct/BioGRID) [PMID 26496610].
NEPRO interacts with ILF3 (BioGRID) [PMID 29395067]; LDHB (BioGRID) [PMID 26472760]; LHX1 (IntAct/BioGRID) [PMID 35140242]; MAGEB2 (BioGRID) [PMID 33961781]; MANF (IntAct/BioGRID) [PMID 30021884]; MECP2 (IntAct/BioGRID) [PMID 28514442, 33961781]; MEN1 (BioGRID) [PMID 35850772]; MOB3C (BioGRID) [PMID 37536630]; MYC (BioGRID) [PMID 36424410]; NAP1L1 (BioGRID) [PMID 26472760]; NIFK (BioGRID) [PMID 34079125]; NLE1 (BioGRID) [PMID 37689310]; NOL7 (BioGRID) [PMID 24981860]; NPM1 (IntAct/BioGRID) [PMID 26186194, 26472760, 28514442, 33961781, 35271311]; NPM3 (IntAct/BioGRID) [PMID 24981860, 33961781, 35271311]; NUP43 (BioGRID) [PMID 37689310]; NXF2 (IntAct/BioGRID) [PMID 28514442, 33961781]; NXF2B (IntAct/BioGRID) [PMID 28514442, 33961781]; PARP1 (BioGRID) [PMID 34079125]; PDCD11 (BioGRID) [PMID 33961781]; PLEKHA4 (BioGRID) [PMID 31091453]; POLR1G (BioGRID) [PMID 34079125]; POP1 (BioGRID) [PMID 26472760, 33961781]; POP4 (IntAct/BioGRID) [PMID 26186194, 26472758, 28514442, 33961781]; POP5 (BioGRID) [PMID 33961781].
NEPRO interacts with POP7 (BioGRID) [PMID 26472760, 33961781]; PPM1G (BioGRID) [PMID 26472760]; PRKN (BioGRID) [PMID 35509820]; PSPC1 (BioGRID) [PMID 35271311]; RARA (BioGRID) [PMID 26186194, 26472760, 28514442, 33961781, 35271311]; RNF113A (BioGRID) [PMID 35819319]; RNF4 (BioGRID) [PMID 29180619]; RPL13 (BioGRID) [PMID 26472760]; RPL18 (IntAct/BioGRID) [PMID 28514442]; RPL18A (IntAct/BioGRID) [PMID 28514442, 33961781]; RPL23A (BioGRID) [PMID 33961781]; RPL27A (BioGRID) [PMID 26472760]; RPL28 (BioGRID) [PMID 26472760]; RPL3 (BioGRID) [PMID 33961781]; RPL31 (BioGRID) [PMID 34079125]; RPL4 (BioGRID) [PMID 33961781]; RPL5 (BioGRID) [PMID 35271311]; RPLP0 (BioGRID) [PMID 33961781]; RPLP2 (BioGRID) [PMID 26472760]; RPP14 (BioGRID) [PMID 26472758, 33961781]; RPP25 (IntAct/BioGRID) [PMID 26186194, 28514442, 33961781]; RPP25L (BioGRID) [PMID 26472760, 33961781]; RPP30 (IntAct/BioGRID) [PMID 26472758, 26472760, 28514442, 33961781]; RPP38 (BioGRID) [PMID 26472760, 33961781]; RPP40 (BioGRID) [PMID 26472758, 33961781].
NEPRO interacts with RPS16 (BioGRID) [PMID 35271311]; RPS24 (BioGRID) [PMID 34079125]; RPS3 (BioGRID) [PMID 33961781]; RPS6 (IntAct/BioGRID) [PMID 29568061, 33961781]; RRP8 (IntAct/BioGRID) [PMID 28514442, 33961781]; SART3 (IntAct/BioGRID) [PMID 19615732]; SCML1 (BioGRID) [PMID 24981860]; SENP3 (BioGRID) [PMID 33961781]; SNRNP40 (BioGRID) [PMID 37689310]; SP1 (IntAct/BioGRID) [PMID 20195357]; SRP9 (BioGRID) [PMID 35271311]; TFG (IntAct/BioGRID) [PMID 26496610]; TIMM13 (IntAct/BioGRID) [PMID 26496610]; TMEM74 (BioGRID) [PMID 33961781]; UBE2O (BioGRID) [PMID 26472760]; VCP (BioGRID) [PMID 23383273]; VPS33A (BioGRID) [PMID 29778605]; VSIG4 (BioGRID) [PMID 33961781]; WDR55 (BioGRID) [PMID 24981860]; WWP2 (BioGRID) [PMID 31048545]; YBX1 (BioGRID) [PMID 26472760]; ZNF330 (BioGRID) [PMID 34079125]; ZNF467 (BioGRID) [PMID 33961781]; ZNF512 (IntAct/BioGRID) [PMID 28514442, 33961781]; ZNF668 (BioGRID) [PMID 33961781].